Organism: Homo sapiens
Source: Probes & Drugs

Targets (9):
- CA14 (carbonic anhydrase 14): biochemical pActivity 5.11
- CA7 (carbonic anhydrase 7): biochemical pActivity 5.06
- CA2 (carbonic anhydrase 2): biochemical pActivity 5.32
- ESR2 (estrogen receptor 2): biochemical pActivity 5.73
- CA9 (carbonic anhydrase 9): biochemical pActivity 5.09
- CA1 (carbonic anhydrase 1): biochemical pActivity 5.1
- SLC18A2 (solute carrier family 18 member A2): biochemical pActivity 4.66
- ESR1 (estrogen receptor 1): biochemical pActivity 4.42
- CA12 (carbonic anhydrase 12): biochemical pActivity 5.07

Compound: ethyl hydroxybenzoate
